GO term: cardiac chamber ballooning
Species: Homo sapiens
Database: Gene Ontology annotations
Description: The morphogenic growth in which the chambers of the heart expand in size, contributing to their shaping.
Identifier: GO:0003242
Parent terms: is a growth involved in heart morphogenesis; part of cardiac chamber morphogenesis
Aspect: biological process
Evidence codes: ISS sequence or structural similarity

Genes annotated directly (1):
- ADPRHL1 (ADP-ribosylhydrolase like 1): involved in, ISS
